# tongue development

Organism: Mus musculus
Source: Gene Ontology annotations
Aspect: biological process
Evidence codes: IEA electronic annotation; IEP expression pattern; IMP mutant phenotype; ISO sequence orthology; TAS traceable author statement

The process whose specific outcome is the progression of the tongue over time, from its formation to the mature structure. The tongue is the movable, muscular organ on the floor of the mouth of most vertebrates, in many other mammals is the principal organ of taste, aids in the prehension of food, in swallowing, and in modifying the voice as in speech.

Genes annotated directly (13):
- Bnc2 (basonuclin zinc finger protein 2): acts upstream of or within, IMP (results in development of tongue) PMID:19706529
- Gli3 (GLI-Kruppel family member GLI3): acts upstream of or within, IMP (results in development of tongue) PMID:18816854
- Hand2 (heart and neural crest derivatives expressed 2): acts upstream of or within, IMP PMID:17531968
- Kit (Kit proto-oncogene receptor tyrosine kinase): involved in, IEA
- Lef1 (lymphoid enhancer binding factor 1): acts upstream of or within, IMP (results in development of fungiform papillae) PMID:17284610
- Nkx2-5 (NK2 homeobox 5): involved in, TAS PMID:9621431
- Nkx2-6 (NK2 homeobox 6): involved in, IEP PMID:9621431
- Prdm16 (PR domain containing 16): acts upstream of or within, IMP (results in development of tongue) PMID:20007998
- Shh (sonic hedgehog signaling molecule): involved in, ISO
- Six1 (sine oculis-related homeobox 1): involved in, IMP PMID:21978088
- Six4 (sine oculis-related homeobox 4): involved in, IMP PMID:21978088
- Sox2 (SRY (sex determining region Y)-box 2): acts upstream of or within, IMP (results in development of fungiform papillae) PMID:17015430
- Wnt10a (WNT family member 10A): involved in, IEA; ISO

Further genes annotated to more specific terms (13):
Hoxc13, Wdpcp, Wnt10b, Hdac2, Hdac1, Tbx1, Fuz, Ctnnb1, Intu, Cyp26b1, Ntf5, Bdnf, Krt13

Identifier: GO:0043586
Parent terms: is a sensory organ development
Child terms with annotated genes: tongue morphogenesis (13); taste bud development (2); fungiform papilla development (7)
